Organism: Mus musculus
Source: Gene Ontology annotations
Aspect: biological process
Evidence codes: IMP mutant phenotype

Genes annotated directly (2):
- Ednrb (endothelin receptor type B): involved in, IMP PMID:16868309
- Scnn1b (sodium channel, nonvoltage-gated 1 beta): acts upstream of or within, IMP PMID:28567665

Further genes annotated to more specific terms (3):
- Cacna1h (calcium channel, voltage-dependent, T type, alpha 1H subunit)
- Cyp11b1 (cytochrome P450, family 11, subfamily b, polypeptide 1)
- Cyp11b2 (cytochrome P450, family 11, subfamily b, polypeptide 2)

GO term: aldosterone metabolic process
The chemical reactions and pathways involving aldosterone, a corticosteroid hormone that is produced by the zona glomerulosa of the adrenal cortex and regulates salt (sodium and potassium) and water balance.
Identifier: GO:0032341
Synonyms: aldosterone metabolism
Parent terms: is a aldehyde metabolic process; is a C21-steroid hormone metabolic process; is a mineralocorticoid metabolic process; is a primary alcohol metabolic process; is a ketone metabolic process; is a olefinic compound metabolic process
Child terms with annotated genes: aldosterone biosynthetic process (3)
